GO term: regulation of collagen biosynthetic process
Species: Homo sapiens
Database: Gene Ontology annotations
Description: Any process that modulates the frequency, rate or extent of the chemical reactions and pathways resulting in the formation of collagen, any of a group of fibrous proteins of very high tensile strength that form the main component of connective tissue in animals.
Identifier: GO:0032965
Synonyms: regulation of collagen anabolism; regulation of collagen biosynthesis; regulation of collagen formation; regulation of collagen synthesis
Parent terms: is a regulation of biosynthetic process; is a regulation of collagen metabolic process
Regulates: regulates collagen biosynthetic process
Child terms with annotated genes: negative regulation of collagen biosynthetic process (19); positive regulation of collagen biosynthetic process (24)
Aspect: biological process
Evidence codes: ISS sequence or structural similarity

Genes annotated directly (1):
- MIR145 (microRNA 145): involved in, ISS

Further genes annotated to more specific terms (43):
MIR149 INHBA SERPINB7 RAP1A AMELX BMP4 NPPC GOT1 PRDX5 CREB3L1 MIR29B1 CIITA ITGA2 PPARD SERPINF2 KLF15 SUCO MIR29A EMILIN1 TGFB1 MIR218-1 LARP6 CYGB F2R CBX8
IL10RA F2 VIM SCX DDR2 ERRFI1 TGFB3 NOTCH1 MIR92A1 UCN IL6 IL6R IL10 MYB RUNX1 CYP7A1 RGCC WNT4
